# L-threonine catabolic process

Organism: Rattus norvegicus
Source: Gene Ontology annotations
Aspect: biological process
Evidence codes: IBA biological aspect of ancestor; IEA electronic annotation; ISO sequence orthology

The chemical reactions and pathways resulting in the breakdown of L-threonine.

Genes annotated directly (3):
- Tdh (L-threonine dehydrogenase): acts upstream of or within, ISO | involved in, IBA; ISO
- Gcat (glycine C-acetyltransferase): involved in, IEA
- Sds (serine dehydratase): involved in, IBA

Identifier: GO:0006567
Synonyms: threonine breakdown; threonine catabolism; threonine degradation
Parent terms: is a L-threonine metabolic process; is a amino acid catabolic process; is a proteinogenic amino acid catabolic process
